NAD transmembrane transport
Macaca mulatta, Gene Ontology annotations

The process in which a nicotinamide adenine dinucleotide is transported across a membrane; transport may be of either the oxidized form, NAD, or the reduced form, NADH.

Identifier: GO:0035352
Synonyms: NAD membrane transport
Parent terms: is a NAD transport; is a purine-containing compound transmembrane transport; is a nucleotide transmembrane transport
Child terms with annotated genes: mitochondrial NAD transmembrane transport (2)
Aspect: biological process
Evidence codes: IEA electronic annotation

Genes annotated directly (2):
- SLC25A17 (solute carrier family 25 member 17): involved in, IEA
- SLC25A53 (solute carrier family 25 member 53): involved in, IEA

Further genes annotated to more specific terms (2):
SLC25A51 SLC25A52
